# CMK115

Organism: Homo sapiens
Source: Harmonizome dataset CCLE Cell Line Gene Mutation Profiles
Set type: cell line
Association: gene-cell line associations by mutation of gene in cell line
Measurement: gene mutation by hybrid capture sequencing

cell line derived from haematopoietic_and_lymphoid_tissue (Cancer Cell Line Encyclopedia)

Genes (98):
MAP3K14 CYP1A2 ACACB TTN LTO1 PRKCA LRP2 RAD50 TP53 CSF3R RAC1 CACNB2 PDCD11 ADAM28 KAT6B PIK3C2A NPR1 TP63 STK25 NEK3 AURKC GATA1 STAT5B CTNNB1 EIF3A
NSD2 CDKL3 RPS6KA5 TRIM28 PAX3 ITGB6 SOX2 MAF PIP4K2A FLT4 NR1H2 GUCY2C NPM1 BIRC6 AKAP9 CIT UNC13C HIF1A NFIA EIF4G1 MCM3AP-AS1 NFKBIA COQ8A TMEM123 CREB3L2
PDE4DIP ALPK1 CLTCL1 CHD1 CAD NCAM1 DDR2 NCOA3 CEP43 PCDH15 EPHA3 KLK7 TNNI3K AKAP12 PGR PGGT1B STAT5A EPHA6 ERBB3 MAMDC4 ABCC3 WRN PPARA PDGFRA ITPR2
FGFR3 MAML3 STARD3 ILK PDK4 RECQL4 CTBP2 PRKDC NPRL2 ALS2 PHKG1 MYH10 DAPK1 ITK MAP3K5 CSPP1 ETV1 AAK1 BRCA2 ATP10A FLI1 AFF4 VEGFC
